# PMC8650163-Table 2.xlsx-PP Vs NN up-Unnamed 6

Organism: Homo sapiens
Source: Enrichr library Rummagene signatures
Set type: gene sets mined from supplementary tables of open-access papers
Resource: https://rummagene.com/

Labelled up (560):
APOL6, CCL18, PPIF, MICALL1, TAP2, KYNU, IRF7, TNFRSF21, MAP3K9, CLCA2, EREG, RAB27A, AKR1B10, SERPINB13, HERC6, TMC5, SPRR2A, CCL3L3, SPRR2G, SLC23A2, WWTR1, ECT2, DPH3P1, KIF2C, SERPINA1,
IL4R, HAL, CTPS1, S100A7P3, PRSS3P2, RAB10, RIGI, ULBP2, GJB2, RTP4, DUOXA1, PPARD, PRSS1, FAM43A, IL13RA1, ESYT3, IL20, BID, IFIT1B, LAD1, FCHSD1, MED8, TYMS, MOXD1, FABP5P3,
NCAPG, RDH12, S100A7A, DCUN1D3, KRT16, CXCR4, HSPA4L, CWH43, INA, NEK2, FGFBP1, TMEM86A, KLRB1, SQLE, CMPK2, IFIT1, PON2, PLBD1, LRRC8B, LTB, NT5C3A, PLA2G3, IL19, NUP50, TIGAR,
RSAD2, CCR7, IFIT3, CASP7, LCN2, SOST, ST6GALNAC1, POLE2, CARD6, TGFA, SMOX, CDC20, RAB38, ALDH3B2, SPRR1B, GZMB, JMY, TRIM14, VNN1, CD36, BLNK, BMAL2, NIPAL4, IRF9, HPSE,
FOXE1, UNC93A, IRAK2, CDH26, JPT1, LCE3B, S100A9, CCL3, GM2A, MX2, ASPM, PRR11, MNDA, MAPKAPK3, PBK, ENSA, TMEM40, ADAMDEC1, CYB5R2, RGS1, IVL, CCL20, TRIM69, ABCC1, MKI67,
ATP10B, PARP9, MAD2L1, PRKCQ, IFI44L, GBP1, F12, CLEC7A, HBEGF, BUB1, CDH3, PKP3, AFAP1L2, PRSS2, SHCBP1, LYPD5, SPRR2D, PCP4L1, FANCI, HMMR, KLK10, IL36RN, CKS2, TOP2A, FLVCR2,
GRHL3, YKT6, CRABP2, CXCL13, LYNX1-SLURP2, IL1RN, TMEM79, RBBP6, TMEM165, MPHOSPH6, USP6NL, TC2N, H2AX, TMEM45B, LCE3E, KCNK6, ACP3, CENPW, SAR1A, ERO1A, CD83, CYP2C18, ANLN, HYAL4, TXNDC17,
KIF20A, EPSTI1, MMP9, TRIP13, APOL2, ATP6V1C2, GSPT1, TTC22, ABHD17C, APOBEC3H, BIRC5, LRP8, WDR4, LCE3C, BUB1B, APOBEC3B, TPBG, SAR1B, SPRR1A, CHAC1, DDX60, LYZ, GPT2, DHRS9, SERPINB4,
NLRX1, CXCR2, EZH2, VMP1, LEPROTL1, HSPA4, SFN, FUT2BP, KCNJ15, UHRF1, TLE3, KLK8, FOXM1, RHCG, CHRNA9, LYNX1, SLC30A9, ZWINT, CXCL3, LTB4R, SELL, CDCA5, CCNE2, OTUB2, ETHE1,
CEP55, ISG20, CARHSP1, CNFN, FBXO6, GZMA, ABCA12, SACK1D, SPRR2E, CCL19, TNIP3, UBE2T, EPHX3, CDKN3, IFI27, IFIH1, GSDMC, PTTG3P, IFI27L2, DNASE1L3, TMPRSS4, GLUL, TRIM16, UBE2C, GPX2,
WNT5A, PMEL, IL36A, DEPDC1B, CYP2E1, PYCARD, LCE3A, GNA15, MXD1, APOBEC3D, FAM110C, APOL1, GZMH, MAP4K4, SFT2D2, N4BP1, MPZL1, CERS3, ULBP1, YIF1B, SPRR3, AREG, KPNA2, CARD14, NABP1,
COMP, CHAC2, SLC7A1, FUT2, SAMSN1, MMP12, KLHDC7B, MMP1, EPHA2, PPIL1, SLC5A1, FCGR3B, RALGPS2, ULBP3, FCGR3A, SERPINB8, CXCL11, OAS3, ELL2, WFDC12, CCL3L1, PLA2G2F, TMEM33, LCE3D, HMOX1,
CENPF, PTTG1, ARG2, FERMT1, PSPH, RGS20, TYMP, SLC39A6, LIPG, LAMP3, SERPINB9, PLCXD1, CDK1, KRT6A, LGALS3BP, KIF4B, DDX39A, GINS3, CH25H, UBE2F, AURKA, IL4I1, POLR3G, TUBB6, CXCL10,
TNFSF10, IDO1, IDH3A, CYSRT1, EIF5, BDH1, LYN, UGCG, TK1, KDM7A, GINS2, ABCG1, CRCT1, ALDH1A3, TTC39A, XDH, UPP1, IL36G, GBP2, RASGRP1, CD24, MREG, TGM3, LGALS8, CEMIP,
ZIC1, PGM2, DPH3, PRSS27, ELOVL7, E2F8, SACK1A, KIF11, KRT6B, SPRR2B, SERPINB1, SLAMF7, SLPI, C1QB, PTGER3, NMI, SPCS3, LTF, CENPN, TGM1, PGLYRP4, PLAC8, STEAP4, S100A8, AURKB,
GPR68, SPTLC2, KLHL18, MELK, CHEK1, SCO2, CCL2, GCH1, FZD5, ZWILCH, TOP1, PRRG4, FBXO45, SOX7, HK2, OASL, PTAFR, FABP5, NFE2L3, ANGPTL4, HCAR3, NUSAP1, SLC16A1, FPR1, CD47,
HR, PTTG2, XAF1, CYP4F22, CXCL2, CDK5R1, PPP2R2C, CCNA2, GBP3, RRM2, ID1, CTSC, DSG3, SLC28A3, ATP12A, GLRX3, CD274, FOSL1, NRBF2, MX1, HIGD1A, CFAP251, NAMPT, VSNL1, EHF,
CALHM6, LDLR, SPRR2F, PYHIN1, LCK, TWF1, PDZK1IP1, IRF1, BIRC3, MPZL2, PI15, AMPD3, PRC1, ZDHHC21, IFI44, ADAP2, APOBEC3G, KLK6, HAS3, SPC25, IFI27L1, MFHAS1, IL7R, HSD17B1, HSD17B2,
SLC16A6, NFKBIZ, KIF2A, ST14, IRF8, ISG15, EPN3, TRIM16L, PLSCR1, CCNB1, RAB27B, PANX1, KIF18B, SOCS3, CD48, DLGAP5, KRT78, SLC7A11, HCAR2, RIPOR3, SLC7A5, STAT1, PGBD5, PRSS3, ALOX12B,
AMMECR1, CLDN17, SERPINB3, ARG1, OAS1, RABIF, NDC80, PSMB10, PHLDA2, NUF2, TPX2, PRSS53, TAP1, CYP7B1, PDSS1, S100A2, MYO5A, GDPD3, SPIN4, IL1B, CFB, OIP5, APOBEC3F, SLC26A9, DSC2,
ZC3HAV1, GINS1, CCL8, DCTN5, PTP4A1, YOD1, PRDM1, GART, EIF4EBP1, VSIG10L, TMEM54, AASS, SELE, SLC16A10, STAT3, GALNT6, MCM10, SMPD3, CEBPD, AIM2, NETO2, CD2, THBD, SERPINA3, KLK13,
PCDH7, ATP11B, LRG1, UBE2L6, GJB6, SLC6A14, CALML3, TMPRSS11D, S100A7, SUB1, CXCL9, LY6D, SYNCRIP, KIF4A, TTK, GDA, KRT6C, GGH, CCNB2, BCL2A1, SLC27A4, PLAT, OAS2, GPR15LG, CCL22,
SDR9C7, CXCL1, MCL1, NOD2, PCLAF, CCNE1, RIT1, PNP, AKR1B15, SPTSSA

Study: PMC8650163
